Relations of Homo sapiens FGD2 in MSigDB transcription factor motif sets, through Pathway Commons

FGD2 has its expression controlled by ELF1; ESRRA; GABPA; GABPB2; MAF; MAZ; MYOD1; PITX2; REST; SPI1.